Organism: Bos taurus
Source: Gene Ontology annotations
Aspect: molecular function
Evidence codes: IEA electronic annotation; ISS sequence or structural similarity

Genes annotated directly (4):
- MTHFR (methylenetetrahydrofolate reductase): enables, IEA
- DPEP1 (dipeptidase 1): enables, ISS
- CPS1 (carbamoyl-phosphate synthase 1): enables, IEA
- CBS (cystathionine beta-synthase): enables, IEA

Further genes annotated to more specific terms (47):
CAVIN2, ANXA4, GPR143, ANXA1, A0AAA9U0R7, JPH2, SCARB2, OSBPL5, MGST2, OSBPL10, FTCD, SMPD3, ANXA6, LANCL1, ANXA8L1, ANXA2, LOC783879, THBS1, FASN, ANXA10, RS1, ANXA3, APPL2, ANXA7, ADGRB1,
GSS, TIMD4, PTGES, ANXA11, MMACHC, FOLR1, ANXA5, FCHO2, PTGES2, CPNE6, GSDMA, RPE65, FTCDNL1, GSDMD, TLN1, MFGE8, MME, SCIN, ANXA9, GAP43, TRIM72, MARK1

GO term: modified amino acid binding
Binding to a modified amino acid.
Identifier: GO:0072341
Synonyms: amino acid derivative binding
Parent terms: is a binding
Child terms with annotated genes: phosphatidylserine binding (35); folic acid binding (3); phosphopantetheine binding (1); glutathione binding (7); L-DOPA binding (1)
